Organism: Homo sapiens
Source: Harmonizome dataset GeneRIF Biological Term Annotations
Set type: biological term
Association: gene-biological term associations from literature-supported statements describing functions of genes
Measurement: association by literature curation

Genes (59):
EGFR, HSPA5, APOE, ATM, TNFRSF10C, HFE, GABBR1, TECTA, MIR17, EIF4EBP1, PBK, FRMD7, KCNH2, CST6, PRKDC, BCL2L11, SELPLG, MOGS, AR, CD3D, DCTN1, MDM2, TLR4, PTP4A1, BMI1,
PROM1, TP73, CD163, SERPINE1, RAD54L, ILK, MAPK8, EIF5A2, DNMT3B, VWF, MCL1, NGF, XDH, MIR625, JAK2, RUNX2, CD3G, CD74, PRAME, MIR205, TYMS, NCOA3, CD24, ERBB2, TACSTD2,
MIR21, TFPI, RBM5, CLDN7, LGR4, TERT, HIF1A, EPB41, FMR1

Gene list: shortened
